autosomal recessive congenital ichthyosis 6
Rattus norvegicus, Alliance of Genome Resources disease annotations

An autosomal recessive congenital ichthyosis characterized by generalized ichthyosis, hyperkeratosis, parakeratosis and moderate acanthosis that has material basis in homozygous or compound heterozygous mutation in the NIPAL4 gene on chromosome 5q33.

Identifier: DOID:0060715
Synonyms: ARCI6; autosomal recessive congenital ichthyosis, NIPAL4-related; ichthyosis, NIPAL4-related; NIPAL4-RELATED CONDITION; NIPAL4-RELATED DISORDERS
Parent terms: is a autosomal recessive congenital ichthyosis
Evidence codes: IEA electronic annotation

Associated genes (1):
- Nipal4 (NIPA-like domain containing 4): implicated via orthology, IEA based on NIPAL4 (Hsa)
